# Mediodorsal nucleus of the thalamus, medial part

Organism: Mus musculus (genes given as human orthologs)
Source: Harmonizome dataset Allen Brain Atlas Adult Mouse Brain Tissue Gene Expression Profiles
Set type: tissue
Association: gene-tissue associations by differential expression of gene across tissues
Measurement: gene expression by in situ hybridization

High expression (811):
RASL11A, RAD50, CDAN1, CENPI, CREG1, UNC80, CNTN4, HJV, TLK2, TEX47, SUSD3, ELF1, GSTO2, BMERB1, DIXDC1, ENDOU, SERPINB4, SEPTIN10, MRPS28, OXSR1, GCAT, TNFRSF10A, LYPD8, SPSB3, RCSD1,
NTNG1, PMVK, SUB1, GPR153, AGFG1, OXR1, NEURL2, COL25A1, TUBGCP6, ADGRA1, SNX29, DDAH1, UMODL1, ZMAT4, ST6GALNAC3, TLN2, HDAC9, GSS, ZAP70, MTHFS, GALK2, CXCL6, RAB3C, GRB14, MCUB,
RFLNB, GRM1, ESYT2, NDC80, ERO1B, HRH3, OGG1, PGK2, HMMR, SNTB1, DLC1, SLITRK6, CCDC28A, PLEKHH2, CCDC177, COL12A1, ADAMTS15, OPRM1, LOC102288414, EPHA1, ZWILCH, OR5J2, ZNF428, GTF2IRD1, PRR23A,
FLNB, TMEM236, STARD6, ANAPC7, GASK1A, GABBR2, MIF4GD, PKMYT1, NPHS1, SNX31, SLC29A1, TTC5, PTPN3, LRTM2, PAXX, POLR1F, GRIK4, MRGBP, METTL8, WNT5B, TAF1, AVPI1, KCNC2, C4orf50, RORA,
ATOSB, NECAB1, BMAL1, CYYR1, ZDHHC17, C11orf87, KPNA2, ZDHHC22, CTNNBIP1, EML1, CLMN, PIK3C3, LTN1, HOOK1, SCGB1A1, ANKRD34C, ABHD12B, TEKTL1, SHISA9, SCAI, GPR4, SDK2, CACNB2, KLF6, ITGBL1,
MB21D2, RBM45, RDH12, PTPN4, KCNJ12, CACNA1G, GPATCH8, WRAP73, MRPL49, SLC35E2B, APIP, TRPM8, SYP, CHST10, EXOC3L4, DUS4L, ABCA12, CLVS1, ATP11A, JADE3, PRKCH, ABHD16B, L1CAM, DYNC1LI1, MICAL3,
AJUBA, FIGN, SHC1, CACNA1B, OSBPL5, ARL3, PHKA2, TMEM150A, CAPN10, IRAG1, SAYSD1, SLC23A2, AP2A2, TSPAN4, PDP1, SUCO, MARCO, OR4C3, ILK, PLCB4, XYLT2, IL12A, ABCC5, OR10Q1, INPP5A,
OR4D5, RGCC, RHOC, CCDC134, GLI2, FFAR2, GPC1, ZNF804A, TUBGCP5, INPP4B, TOX, TGDS, VWC2, TENT5D, EXOC1, ZNF473, GDF11, GCKR, VGLL2, GNA13, NEK1, SHC3, SIK3, UROS, CCL4,
ZMYND19, RGS11, SH3D19, CHCHD3, IFNB1, BANK1, PHLPP1, DHX35, FHOD3, MAOB, PRKG2, ZNF423, IYD, GBX2, GRID2IP, ZNF579, SAMD5, MAP3K8, PLEKHG1, AKAP13, STX5, LEF1, TNFSF18, CPSF1, FERMT3,
TBK1, B4GALT5, PPP4R4, ARHGEF5, CCDC136, SETBP1, TTC19, CPNE7, TTC24, AXIN2, FRAS1, SLC1A5, MICAL2, SLC17A6, CNOT11, MYO1B, PTPN14, ZBP1, ETS1, LDHD, AFAP1, ADARB1, ADAMTS3, THSD7B, EPB41L4B,
MOSPD2, VANGL1, PALM2AKAP2, AMT, CRB1, UQCC2, CTNNB1, TGFB1, TSPEAR, TIMP3, HSPH1, NSMF, AKR1E2, USP18, STOX2, GBX1, LYPD6, NIN, NT5DC3, DLGAP5, PPM1N, PROCR, REST, XRRA1, NMNAT2,
CAPN13, TRIM14, OCSTAMP, CDKL1, FRYL, TCF7L2, CACNG4, STYXL2, PPARD, MAPK8, CRYBG1, HSPBAP1, ZFX, RREB1, GPALPP1, ZDHHC11, GABRA4, OR1L6, ZFHX3, PRKCD, CYREN, MMGT1, RBFOX1, GPR179, SPG7,
TRPM6, OR14J1, EGR4, FBXO36, CYTH2, MEOX2, LHFPL6, GPR12, PLK4, SNX7, ZNF18, MRPS7, TOX3, DDHD1, LPAR6, PRELID1, RIMS3, PCDHA11, RETREG1, CCDC18, SMAD2, CENPK, SERGEF, MED11, SPEM2,
GRK3, SPAG4, ADGRF1, GPR151, PARD6B, CYP17A1, SLC6A7, PLCE1, CLK2, CHRNB2, NSF, SYT9, SERPINB2, C1QTNF7, LRRTM1, PCSK9, POLR2A, PHF7, NDUFA10, MRPS25, CEBPG, RNF223, SPTLC2, EHBP1, TLR9,
IZUMO3, DPYD, SRGAP1, ARL14EP, LINGO2, DEPDC5, PARP1, CD72, NDST1, PROX1, CACNA1C, HENMT1, OR6A2, NRIP3, CDKL5, PTP4A3, SHISAL1, MBIP, PRDX4, CLPX, PAMR1, ECHDC1, ARID5B, KCNA4, WDR62,
CTNND1, MIMS2, CYP46A1, HOATZ, MYO3B, GPCPD1, UTP14C, DARS2, DCTN1, C4orf36, CLASP2, LRRC7, LAMC3, FAM20A, PLEK2, PCDHA7, GPAT2, VPS72, CDH4, PGLYRP3, RAMP3, TSPAN14, STX3, GLI1, ADGRD1,
MAN2B2, RCAN2, UCHL1, C1orf54, EHMT2, RAB37, SLC7A13, SLC35D1, FAM20C, UBE2E1, HR, OFD1, ADARB2, STUM, CNTNAP3, FOXA2, ZNF658, KRT1, AMOTL1, SPEN, FAAP100, BBX, RAB33A, ZNF565, FGF7,
ORC2, PAK1IP1, PHETA2, FAM185A, CNNM1, TMEM131, SGIP1, KCNK16, ALPI, TTC14, TM7SF3, SLC1A2, DCAF6, PLGRKT, RGS16, ZCCHC3, SH3BP4, SLC24A3, SLC25A37, LY6G6C, CASP2, RELCH, GSTM2, SHOX2, YBEY,
TINAG, FGF16, UBR7, RSBN1L, IGSF21, RBM6, SH2D4B, ALPK1, RDH16, ASCL2, FAM50A, RNF220, ITSN1, FMNL3, EIF4E2, RHOBTB3, REV1, SLC26A9, KIF9, FAM181B, SERBP1, SYT7, PANK1, ELMO1, STOML3,
FBXW11, TMEM150C, ZNF827, PCP4, CYLD, IGF1R, USP4, CCDC116, BOK, NOPCHAP1, EMC2, NDRG4, STAU2, PEAK1, MICOS13, MAD2L2, AKR7A2, SNX9, TUBB3, PIK3C2G, RUSC2, SDR16C5, SLC7A8, TBCK, WDR91,
THADA, COMT, CLIP1, CRYL1, POLK, SCAND1, PSTPIP1, DLGAP4, WFIKKN2, OSMR, CERS4, VEPH1, WDR45, IL1RAP, SRXN1, SPTAN1, RIMS1, MSL1, SLITRK3, CACNG5, PKD1L2, ATP10A, PTPRN2, CFAP70, GKN2,
ANKRD52, ATF7IP2, ARSK, MRPL9, PCDHA3, MYO5A, ZNF319, DNAJC6, DSG3, GRIN2D, SIRT4, GOT2, PLBD1, BSN, PEPD, ADIPOQ, PROS1, SLCO1A2, SMAD1, CCNC, BLVRB, SERPINF2, RHOU, TNNT1, TM4SF20,
ADAMTSL2, GPRIN2, KCNJ9, KDM3B, NOD2, CLYBL, SLC10A5, NCBP3, C8orf76, TOGARAM2, GABRB2, RNF133, TULP3, SECISBP2L, ME1, PACSIN3, ACSL3, TANC1, CHRNA4, POU2AF2, FLRT1, EIF2S1, ENOX1, NOS2, EPB41L4A,
VSIG10L, ADRA2B, CLEC18B, PPP1R13B, GRM2, TIMMDC1, CFAP161, ARHGEF40, ZFAND6, MAP10, TMBIM4, OXCT1, KCNS2, PROKR1, GABRD, GKAP1, EML3, MTX2, SOCS6, ZRANB1, GRK5, CCAR1, CALR3, TJAP1, AKAP10,
BCL2A1, RIMS2, FCGR2B, NLRC5, HPSE2, IGFBP7, HUS1B, SOCS2, TPD52, RNF6, DGKI, TMEM107, ZCCHC18, MGST3, DNAJC13, CES3, IFITM3, CNTRL, SLC39A12, IAH1, SEMA3G, KAT14, GRM4, MUSK, PDE7B,
CTRC, CEP112, USP40, ACAD11, CRMP1, ZP2, NEDD8, CLEC6A, SEL1L3, PAPPA2, IFT57, APOL6, RUNX1, CNMD, STOX1, GLT6D1, NDP, FUT7, AGRN, CFAP157, ASPM, DAGLA, GALNT17, CHST6, FZD7,
ATP11C, DPP7, DAND5, SLC29A2, LRRD1, GNB3, TRMT44, SCEL, BPIFB4, RMDN2, ARVCF, PRKDC, RCN3, SRPX2, PRKCQ, INTU, MITF, TET2, EQTN, CEMIP2, HAUS1, NOTCH4, EDIL3, P4HA2, SHANK3,
DRC4, CHAF1B, ZBTB4, COMMD2, IL4R, MXD1, RUFY2, NUP85, PGAM1, MRPL34, DKK2, PGGT1B, PPP1R3D, NELL2, CDK12, FGD3, LAMA4, IGFBP5, NEMP1, LONP1, RAB4A, TSKU, PCDHGB3, GJC1, CFAP126,
EPS8L2, DOP1A, SPA17, CLN6, ZMYM2, XKR9, SLC17A8, RBMS1, NEIL1, DPYSL5, MEIG1, RASA4, ITM2B, GBP6, PRPF6, SH2D6, SFXN2, CREBBP, PPP3R2, ZSCAN26, JPT2, CFAP77, FAR2, GDPD5, UBQLNL,
SPTSSB, LRRN2, PLIN4, SLC4A3, NID2, GCC1, OR2AG1, TXNRD3, ITGA8, PIKFYVE, PDCD1, RNF130, GBA2, STXBP6, TP53I13, TDRD7, ATR, RDH11, RTL3, MAP3K9, GUSB, GUCD1, TAFA4, NHERF1, ZNF551,
ZYG11A, MTHFR, SMC2, CD3D, C16orf96, NXT1, TRAPPC14, CEP68, WDR38, MARS2, CDHR4, GPR158, LLGL2, TTC29, MGAT5B, NECAB2, SLFN12L, NEB, IFIT1, ATG4B, PCDH10, SLC29A3, TREML1, APCS, VWA3B,
CWH43, DNAAF3, SULT1C2, INPP4A, GRM7, FHDC1, CBLN4, SLC13A5, BRDT, GALNTL5, RRM2, NRN1L, TLCD4, LIMA1, TFPI2, CSNK2A2, TRPM2, OSBPL3, NME8, RMC1, PRPF38A, NCOA3, POP4, MRGPRD, SIRT7,
MEF2A, FAM151B, CACNA2D4, SPATA24, FRMPD4, RTL6, AP2A1, ADAMTS19, JUP, MYT1L, MPZL3

Low expression (619):
PKIG, TMEM218, UGP2, SSBP2, SOCS5, KIFC1, SLC19A2, MCEMP1, SLC9A5, SMIM19, PFKFB3, SRGAP3, DKKL1, AGTR1, GZMH, PLCZ1, COX17, XK, KCNV2, RAX, ACTC1, SCG3, SIGMAR1, IGSF3, LYSMD2,
PDIA3, LEFTY1, B4GALT6, SSTR3, PENK, OTUD6B, LAMP5, PAPOLA, CDH23, COL6A1, ILF2, PKP3, FRG1, TMEM52B, ANO9, GMFB, KCNK13, SLC32A1, BRICD5, DNAJB12, BCL7B, TAX1BP1, RYR2, KCNC4, ATL2,
PTGER3, LENEP, CYGB, LIFR, WDR18, ACKR1, PCP2, CABP7, PP2D1, CLIP4, MTHFD2, FUT1, DPPA5, RBCK1, SLC26A8, PRELID3A, NRAP, ENTPD6, DPYSL4, MANEA, TMEM178A, TOMM70, BRD8, PRMT9, HSPA14,
DPF2, LAMTOR1, CMTM3, ADCY3, DIO3, SIX1, CAMK2G, AP1G2, PTPRK, NUFIP2, APLNR, GARIN1B, SGCD, SOAT2, NCR1, NAT2, FEM1A, UNC5A, DMGDH, GCGR, CIP2A, KRTAP13-2, ALKBH5, BMP3, SLC26A6,
SERPINE1, MED9, NFIA, ZFYVE26, PSMD10, ADRA1A, NGEF, KCNIP1, GPR85, NCCRP1, GAD1, NFIB, C2orf80, GSE1, ETV3, NUDT22, HTRA1, KRT7, VAMP4, HPCA, NUMA1, SERPINI1, POP5, UPK1A, RCAN1,
SLC9A6, BEST2, MCRIP2, TPP1, MFAP1, NDUFA8, PHACTR1, HMOX1, TIGD5, MFSD2B, RRP36, AP5Z1, SLC31A2, CHST15, MAPK14, ZG16, NAA10, ABLIM2, OLFML2B, BLOC1S3, KLK5, SLC35B2, PARM1, SLC16A14, TNFRSF12A,
RNF139, WSCD2, GMPPB, EPB41L1, GAD2, MAPRE1, LYSET, CAMP, LSM4, CCDC106, VANGL2, SPNS2, IPMK, TRAPPC2, EXOC7, AP3S1, BPIFC, SAMD4A, KCNV1, SMARCAL1, ARPP19, SAMD4B, FANCA, TSLIG3A, ACTR3,
NFXL1, PRKCI, FBN1, WASHC1, MUC6, SIRPB1, ZNF583, RPL35A, ZNF567, GHSR, MCM3AP, AFDN, RBBP8, CYP27B1, REN, MTERF2, ARHGAP22, ITPKC, SF3B4, HLA-A, CSTPP1, STN1, STAC2, STAT5B, PABPC4,
UMOD, GPT, RBMX2, TRH, MRPS6, UBA1, GFM2, SHROOM2, IGF2BP3, TMEM140, OMD, LXN, PFN2, TBC1D30, LGALS4, CDK2AP1, STK40, CRHR1, CETN1, SLC34A3, NPTX1, RAPGEF4, SPEF2, GLIS2, RAB2A,
TEN1, MELK, MAML3, WDR27, ELMOD1, MSRB2, TNPO1, DNAJC12, UTF1, RNF208, C12orf43, IZUMO1R, USP25, AQP9, INTS7, SLC7A14, L3MBTL4, ARFRP1, ZC3HC1, NMU, ASPHD2, PDZK1IP1, SLC16A8, PPP1R7, GET4,
ADRA2A, ABHD16A, TMEM59L, FBXW5, PSMD12, ADAM33, POMT1, MBD3, PSKH1, SLC4A10, SEC22A, PAX9, TMEM147, RAPGEF5, TMEFF1, CYTH4, CLU, TOR1B, VPS41, PFDN1, DMWD, MYCT1, PLAAT3, PGM2, ACSM5,
MTF1, GINS4, SPTY2D1, RELN, LHX4, DHRS7, AUNIP, FNDC10, EXD1, ADCY2, STX1B, SF3B3, ABCA8, MOCOS, MRPL46, MPPE1, ABHD11, COL23A1, TRAPPC2L, RABL3, GLP2R, SYNCRIP, DLG2, ARHGEF39, TTC3,
APOB, NUTF2, NRXN1, PIK3R1, PXN, ADA, SNRNP27, PPP2CA, GORASP1, MTUS2, GALK1, IAPP, ZBTB25, TIRAP, STBD1, CPN2, MUC5B, CHCHD6, PADI3, THRSP, NABP2, PSENEN, AFF4, DOK4, DEPP1,
SLC22A13, PLA2G2C, NLRP3, SBNO1, PIF1, GADD45A, LRCH4, POLD3, ATP13A3, C1QBP, SDCBP, HTR3B, TFRC, ERLIN2, ARHGAP15, CD22, KIF23, UBASH3B, RPS12, ATP6V1D, HNF1B, HPCAL1, SLC16A7, TIMM50, NAPA,
LMO2, CD2, AGFG2, CBY3, GPR84, FABP4, SMIM7, GCM1, RNF157, IRAK1, UBE2V1, QTRT2, TTLL4, GMPPA, ARHGEF19, TM9SF2, RPS20, NAA60, ITFG1, TCF23, G3BP1, TLE3, LOC100129361, RUNDC1, APOA4,
ZNF202, CDKN2B, PLA2G10, CARNS1, NDUFA12, HES6, ADGRL2, CREM, TXNRD2, CRY1, LZTS2, CACNA1H, INHBC, ING4, GNAZ, NDN, KDM4C, SLC7A6, RNF170, GPX6, NDRG3, IRF9, SMARCC1, MED20, MEIS2,
STX12, LRRC66, DLG1, RYK, SI, ZIK1, GCFC2, GLDN, DQX1, PDZK1, SRP14, ADORA2A, GNG11, MIA2, ALKBH6, FAM168B, CTSB, RBL1, DSE, MIOS, FOXG1, GOLGA7B, FUNDC1, SVIP, NEU2,
CPB1, ZNF24, FBXO2, CNIH1, FRAT2, ACOT1, CBY2, TSN, TMEM234, SLC52A2, SERPINA3, DPY19L2, COX6B2, RHOQ, BATF3, LCA5L, MMS22L, COX16, TMEM37, USH1C, VDAC3, WDR31, TMEM128, DLX2, ABCB6,
SLC35H1, BTN1A1, MST1R, CDKN2C, MINPP1, HYCC1, SLC9A9, DGKB, SLC45A3, FOXP3, QRFP, FXN, EDN2, GPHN, GRM3, PIM1, PIN4, SLC9B1, ERAP1, TGM6, GDI2, GARIN2, SAPCD2, ARL6IP1, NETO1,
MRE11, TTC9B, MPEG1, VAMP8, TRIM42, TFAP2A, SCRG1, ATP5PF, PRMT2IP, PINX1, FAM78A, SYDE1, NDUFV2, TMEM9B, DCAF17, CEP72, LRRN4, SPRED1, SCAMP3, STK11IP, LIN28A, PIRT, RBBP4, DNAJB14, PELI3,
SYN3, GSTM5, MIEN1, H2AZ1, HPN, APOA2, ITPRID1, TRIB2, EGLN2, ARL1, OR4B1, PHYHIPL, S100A14, SLC16A4, TRIM38, ADAT1, ADAMTSL5, TOP2B, FANCD2, BCAS2, NOC2L, NDST4, TOR1A, TNK2, DLGAP2,
RPS18, ANKAR, P2RY12, TEX12, CD3E, ZEB2, TMEM135, ANKLE2, GABARAP, ZNG1A, YIPF1, IRAK4, AGPAT4, HYCC2, CCHCR1, PAH, FOXJ3, STX6, CD8A, FHL5, RBM46, ZCCHC8, LAP3, MIDN, ATP8A1,
MAPKAP1, SYNE4, TYW1, POMK, BID, DNER, CSNK2B, SMPX, SOFU1, ATP2A3, DET1, AAMP, LGALS2, SPMIP9, PHTF1, DPF3, FBXO22, TUBD1, THTPA, NEGR1, BAIAP2, IHH, OMG, MRPL24, CIZ1,
OAZ2, PRICKLE3, CREG2, GLG1, SLC25A45, GNB5, SLC44A3, CTBS, HOGA1, GPM6A, TRIM2, CAVIN2, HAPLN1, SLC6A2, GGA2, FGL2, PDE8B, NDUFV1, TRMT13, NEK2, CHRD, VGLL4, PPA1, ANKS6, RAB3D,
CRTAC1, HMOX2, CNR1, WDR12, SIPA1L1, FAABTP, TMPRSS11D, UBE2G2, CDV3, FAAP24, ERBB4, SLC6A19, CYBC1, EI24, FKBP5, SSTR1, SCNN1B, TRERF1, TERF2IP
